Organism: Rattus norvegicus
Source: SMPDB, Enrichment Map gene sets
Note: members projected from human orthologs

Genes (19):
Aldoa, Bpgm, Eno1, Fbp1, G6pc1, Galm, Gpi, Hk2, Mdh2, Mpc1, Pank1, Pc, Pck1, Pgam2, Pgm1, Slc25a11, Slc2a2, Slc37a4, Tpi1l2

Pathway: Glycogenosis, Type IC
Identifier: SMP0000574
